metatropic dysplasia
Danio rerio, Alliance of Genome Resources disease annotations

A spondyloepimetaphyseal dysplasia characterized by short limbs with limitation and enlargement of joints, usually severe and progressive kyphoscoliosis, severe platyspondyly, and severe metaphyseal enlargement that has material basis in heterozygous mutation in the TRPV4 gene on chromosome 12q24.11.

Identifier: DOID:0111514
Synonyms: metatrophic dysplasia; metatropic dwarfism; metatropic dysplasia 1; metatropic dysplasia type 1
Parent terms: is a autosomal dominant disease; is a spondyloepimetaphyseal dysplasia; is a Dwarfism
Evidence codes: IEA electronic annotation

Associated genes (1):
- trpv4 (transient receptor potential cation channel, subfamily V, member 4): implicated via orthology, IEA based on TRPV4 (Hsa)
